Organism: Xenopus tropicalis
Source: Alliance of Genome Resources disease annotations
Evidence codes: IEA electronic annotation

Associated genes (1):
- cdin1 (CDAN1 interacting nuclease 1): implicated via orthology, IEA based on CDIN1 (Hsa)

Disease: congenital dyserythropoietic anemia type Ib
A congenital dyserythropoietic anemia type I that has material basis in homozygous or compound heterozygous mutation in the C15ORF41 gene on chromosome 15q14.
Identifier: DOID:0111397
Synonyms: CDAN1B; CDA, type Ib; CDIN1-RELATED CONDITION; CONGENITAL DYSERYTHROPOIETIC ANEMIA TYPE TYPE 1B
Parent terms: is a autosomal recessive disease; is a congenital dyserythropoietic anemia type I
